GO term: Swi5-Sfr1 complex
Species: Sus scrofa
Database: Gene Ontology annotations
Description: A conserved DNA recombinase mediator complex that contains two Swi5 monomers and one Sfr1 monomer in Schizosaccharomyces, or orthologs thereof (e.g. Sae3p and Mei5p in Saccharomyces).
Identifier: GO:0032798
Synonyms: Sae3-Mei5 complex
Parent terms: is a DNA recombinase mediator complex; is a nuclear protein-containing complex; part of nuclear chromosome; part of chromatin
Aspect: cellular component
Evidence codes: IBA biological aspect of ancestor; IEA electronic annotation

Genes annotated directly (2):
- SFR1 (SWI5 dependent homologous recombination repair protein 1): part of, IEA; IBA
- SWI5 (SWI5 homologous recombination repair protein): part of, IBA; IEA
